microRNA set: Xpnpep3
Species: Mus musculus
Database: miEAA, miRTarBase mature

microRNAs (9):
- mmu-miR-706
- mmu-miR-3103-3p
- mmu-miR-466f-3p
- mmu-miR-377-3p
- mmu-miR-301b-3p
- mmu-miR-342-3p
- mmu-miR-1927
- mmu-miR-541-5p
- mmu-miR-703
